leukotriene-A4 hydrolase activity
Mus musculus, Gene Ontology annotations

Catalysis of the reaction: H2O + leukotriene A(4) = leukotriene B(4).

Identifier: GO:0004463
Parent terms: is a ether hydrolase activity
Aspect: molecular function
Evidence codes: EXP inferred from experiment; IBA biological aspect of ancestor; IEA electronic annotation; ISO sequence orthology; ISS sequence or structural similarity

Genes annotated directly (1):
- Lta4h (leukotriene A4 hydrolase): enables, EXP PMID:1881903; EXP PMID:9287304; IEA; ISS; 2 more
